# TUHR14TKB KIDNEY

Organism: Homo sapiens
Source: Enrichr library Cancer Cell Line Encyclopedia
Set type: genes highly expressed in a cancer cell line relative to other lines
Resource: https://portals.broadinstitute.org/ccle/home

Genes (129):
- PDZK1IP1 (PDZK1 interacting protein 1)
- ACSM5 (acyl-CoA synthetase medium chain family member 5)
- ADORA1 (adenosine A1 receptor)
- MRTFA (myocardin related transcription factor A)
- SLC28A1 (solute carrier family 28 member 1)
- HNF1B (HNF1 homeobox B)
- ADAMTS5 (ADAM metallopeptidase with thrombospondin type 1 motif 5)
- EFHB (EF-hand domain family member B)
- DNM2 (dynamin 2)
- ADAMTSL3 (ADAMTS like 3)
- MMP24 (matrix metallopeptidase 24)
- GAL3ST1 (galactose-3-O-sulfotransferase 1)
- BAAT (bile acid-CoA:amino acid N-acyltransferase)
- CPEB2 (cytoplasmic polyadenylation element binding protein 2)
- NME5 (NME/NM23 family member 5)
- EGOT (eosinophil granule ontogeny transcript)
- RFX4 (regulatory factor X4)
- LFNG (LFNG O-fucosylpeptide 3-beta-N-acetylglucosaminyltransferase)
- PDE11A (phosphodiesterase 11A)
- LIPC (lipase C, hepatic type)
- CP (ceruloplasmin)
- GGTLC1 (gamma-glutamyltransferase light chain 1)
- LOC100302650
- PREX2 (phosphatidylinositol-3,4,5-trisphosphate dependent Rac exchange factor 2)
- NTNG1 (netrin G1)
- ENTREP2 (endosomal transmembrane epsin interactor 2)
- FHDC1 (FH2 domain containing 1)
- CASTOR1 (cytosolic arginine sensor for mTORC1 subunit 1)
- CDH16 (cadherin 16)
- SH3BP2 (SH3 domain binding protein 2)
- IDUA (alpha-L-iduronidase)
- SLC4A4 (solute carrier family 4 member 4)
- PARD3 (par-3 family cell polarity regulator)
- APOL1 (apolipoprotein L1)
- MYOM3 (myomesin 3)
- UNC5A (unc-5 netrin receptor A)
- RASSF4 (Ras association domain family member 4)
- LOC100506895
- PSORS1C3 (psoriasis susceptibility 1 candidate 3)
- JCAD (junctional cadherin 5 associated)
- SLC6A3 (solute carrier family 6 member 3)
- ASTN2 (astrotactin 2)
- CBLIF (cobalamin binding intrinsic factor)
- SNX33 (sorting nexin 33)
- DNAI3 (dynein axonemal intermediate chain 3)
- CFAP221 (cilia and flagella associated protein 221)
- ERLN (endoregulin)
- LOC388630
- BICC1 (BicC family RNA binding protein 1)
- SPTBN5 (spectrin beta, non-erythrocytic 5)
- C1QL1 (complement C1q like 1)
- APOL2 (apolipoprotein L2)
- KCNIP1 (potassium voltage-gated channel interacting protein 1)
- GFRA1 (GDNF family receptor alpha 1)
- DCAF12L1 (DDB1 and CUL4 associated factor 12 like 1)
- ENDOU (endonuclease, poly(U) specific)
- GOLGB1 (golgin B1)
- IL20RB (interleukin 20 receptor subunit beta)
- SUSD4 (sushi domain containing 4)
- HTRA4 (HtrA serine peptidase 4)
- SLC34A2 (solute carrier family 34 member 2)
- LOC100506498
- HOGA1 (4-hydroxy-2-oxoglutarate aldolase 1)
- CLVS1 (clavesin 1)
- LOC100506591
- TLR3 (toll like receptor 3)
- CHST3 (carbohydrate sulfotransferase 3)
- LOC100507314
- ZBTB47 (zinc finger and BTB domain containing 47)
- SHISA9 (shisa family member 9)
- RFPL2 (ret finger protein like 2)
- SLC17A3 (solute carrier family 17 member 3)
- CYP2C8 (cytochrome P450 family 2 subfamily C member 8)
- LOC100507487
- SPATA18 (spermatogenesis associated 18)
- DNAJB13 (DnaJ heat shock protein family (Hsp40) member B13)
- DEPP1 (DEPP autophagy regulator 1)
- TNFAIP6 (TNF alpha induced protein 6)
- MPZL1 (myelin protein zero like 1)
- ZDHHC1 (zDHHC palmitoyltransferase 1)
- GLS (glutaminase)
- ROPN1L (rhophilin associated tail protein 1 like)
- CCDC146 (coiled-coil domain containing 146)
- WNT2B (Wnt family member 2B)
- TMEM141 (transmembrane protein 141)
- PAX2 (paired box 2)
- NEXN-AS1 (NEXN antisense RNA 1)
- FAM81B (family with sequence similarity 81 member B)
- RGS22 (regulator of G protein signaling 22)
- DCAF6 (DDB1 and CUL4 associated factor 6)
- FLG (filaggrin)
- CBLN4 (cerebellin 4 precursor)
- FAM149A (family with sequence similarity 149 member A)
- RRAD (RRAD, Ras related glycolysis inhibitor and calcium channel regulator)
- RARRES2 (retinoic acid receptor responder 2)
- CCDC198 (coiled-coil domain containing 198)
- SPINK13 (serine peptidase inhibitor Kazal type 13)
- NOP14-AS1 (NOP14 antisense RNA 1)
- EVC (EvC ciliary complex subunit 1)
- LOC100505601
- LINC00313 (long independently transcribed non-coding RNA 313)
- ITIH5 (inter-alpha-trypsin inhibitor heavy chain 5)
- SLC9A9 (solute carrier family 9 member A9)
- FAM53A (family with sequence similarity 53 member A)
- LOC100422737
- KLKB1 (kallikrein B1)
- SYNPO (synaptopodin)
- KIAA0513 (KIAA0513)
- KCNJ16 (potassium inwardly rectifying channel subfamily J member 16)
- TRIM52 (tripartite motif containing 52)
- PKD1L1-AS1 (PKD1L1 antisense RNA 1)
- DNAI4 (dynein axonemal intermediate chain 4)
- LMNTD2 (lamin tail domain containing 2)
- NPR3 (natriuretic peptide receptor 3)
- NDST1 (N-deacetylase and N-sulfotransferase 1)
- KAAG1 (kidney associated DCDC2 antisense RNA 1)
- TIMD4 (T cell immunoglobulin and mucin domain containing 4)
- SLC17A1 (solute carrier family 17 member 1)
- COXFA4L2 (cytochrome c oxidase hypoxia associated subunit FA4L2)
- UGT1A6 (UDP glucuronosyltransferase family 1 member A6)
- LOC100507511
- SPNS2 (SPNS lysolipid transporter 2, sphingosine-1-phosphate)
- CYP3A5 (cytochrome P450 family 3 subfamily A member 5)
- VPS13D (vacuolar protein sorting 13 homolog D)
- BCAR4 (breast cancer anti-estrogen resistance 4)
- FABP7 (fatty acid binding protein 7)
- SEMA5B (semaphorin 5B)
- SLC35E1 (solute carrier family 35 member E1)
- ALPK2 (alpha kinase 2)
